# mitochondrial complex IV deficiency nuclear type 17

Organism: Xenopus laevis
Source: Alliance of Genome Resources disease annotations
Evidence codes: IEA electronic annotation

A COX deficiency, benign infantile mitochondrial myopathy that has material basis in homozygous or compound heterozygous mutation in the COA8 gene on chromosome 14q32.33.

Associated genes (1):
- coa8.L (cytochrome c oxidase assembly factor 8 L homeolog): implicated via orthology, IEA based on COA8 (Hsa)

Identifier: DOID:0070502
Synonyms: COA8-RELATED CONDITION; MC4DN17
Parent terms: is a autosomal recessive disease; is a COX deficiency, benign infantile mitochondrial myopathy
